pancreas regeneration
Mus musculus, Gene Ontology annotations

The regrowth of a destroyed pancreas.

Identifier: GO:1990798
Parent terms: is a animal organ regeneration
Aspect: biological process
Evidence codes: IEA electronic annotation; IMP mutant phenotype

Genes annotated directly (1):
- Reg1 (regenerating islet-derived 1): involved in, IMP PMID:16405968; IEA
